# Zfp354c

Organism: Mus musculus
Source: miEAA, miRTarBase mature

microRNAs (2):
- mmu-miR-136-5p
- mmu-miR-149-5p
